IRF1
Homo sapiens, Enrichr library Transcription Factor PPIs

Set type: proteins that physically interact with the named protein or belong to its complex

Genes (45):
- AR (androgen receptor)
- CDKN1B (cyclin dependent kinase inhibitor 1B)
- CEBPB (CCAAT enhancer binding protein beta)
- CHUK (component of inhibitor of nuclear factor kappa B kinase complex)
- CREBBP (CREB binding lysine acetyltransferase)
- CSNK2A1 (casein kinase 2 alpha 1)
- EIF2AK1 (eukaryotic translation initiation factor 2 alpha kinase 1)
- EP300 (EP300 lysine acetyltransferase)
- GTF2B (general transcription factor IIB)
- HCFC1 (host cell factor C1)
- HMGA1 (high mobility group AT-hook 1)
- IRF5 (interferon regulatory factor 5)
- IRF8 (interferon regulatory factor 8)
- IRF9 (interferon regulatory factor 9)
- ISG20 (interferon stimulated exonuclease gene 20)
- KAT2A (lysine acetyltransferase 2A)
- KAT2B (lysine acetyltransferase 2B)
- KEAP1 (kelch like ECH associated protein 1)
- KPNA2 (karyopherin subunit alpha 2)
- MDM2 (MDM2 proto-oncogene)
- MYD88 (MYD88 innate immune signal transduction adaptor)
- NFKB1 (nuclear factor kappa B subunit 1)
- PIAS3 (protein inhibitor of activated STAT 3)
- POLR2A (RNA polymerase II subunit A)
- POLR2F (RNA polymerase II, I and III subunit F)
- PTPN6 (protein tyrosine phosphatase non-receptor type 6)
- QARS
- RELA (RELA proto-oncogene, NF-kB subunit)
- SEC63 (SEC63 protein translocation regulator)
- SET (SET nuclear proto-oncogene)
- SMARCA4 (SWI/SNF related BAF chromatin remodeling complex subunit ATPase 4)
- SP2 (Sp2 transcription factor)
- SPI1 (Spi-1 proto-oncogene)
- STAT1 (signal transducer and activator of transcription 1)
- STUB1 (STIP1 homology and U-box containing protein 1)
- SUMO1 (small ubiquitin like modifier 1)
- TAT (tyrosine aminotransferase)
- TBK1 (TANK binding kinase 1)
- TRAF3 (TNF receptor associated factor 3)
- TRIM28 (tripartite motif containing 28)
- TRMT2A (tRNA methyltransferase 2A)
- UBC (ubiquitin C)
- UBE2I (ubiquitin conjugating enzyme E2 I)
- ULK2 (unc-51 like autophagy activating kinase 2)
- YBX1 (Y-box binding protein 1)
